Organism: Homo sapiens
Source: DisGeNET, all sources
Class: Finding

Score 0.1 to 0.3 (16):
- BMPR1B (bone morphogenetic protein receptor type 1B)
- COL11A1 (collagen type XI alpha 1 chain)
- INPPL1 (inositol polyphosphate phosphatase like 1)
- PTH1R (parathyroid hormone 1 receptor)
- SHOX (SHOX homeobox)
- SOX9 (SRY-box transcription factor 9)
- ZBTB16 (zinc finger and BTB domain containing 16)
- GDF5 (growth differentiation factor 5)
- GPC6 (glypican 6)
- SF3B4 (splicing factor 3b subunit 4)
- SLC35D1 (solute carrier family 35 member D1)
- INTU (inturned planar cell polarity protein)
- IFT122 (intraflagellar transport 122)
- SMOC1 (SPARC related modular calcium binding 1)
- AMER1 (APC membrane recruitment protein 1)
- BHLHA9 (basic helix-loop-helix family member a9)

Disease: Fibular hypoplasia
UMLS: C1832119
